Organism: Homo sapiens
Source: miEAA, miRPathDB WikiPathways mature

microRNAs (1):
hsa-miR-135a-5p

microRNA set: Serotonin and anxiety-related events
